SP1 (Sp1 transcription factor)
Homo sapiens, ChEA3 tissue library, hematopoietic

Content: genes co-expressed with the factor in samples of this tissue

Co-expressed genes (300):
EP300, ZSCAN16, NIPA2P5, RP11-728D14.6, RP11-166O4.4, VIRMA, ANP32A, DDX17, PTP4A2, TMPPE, HNRNPUL1, TPT1, HNRNPK, YBX1, USP7, GTF2I, SRRM2, KDM5C, LL0XNC01-16G2.1, CANX, CSDE1, ARHGEF2, LMO2, KLHL11, KMT2D,
NUFIP2, HNRNPUL2, PBX2, PPP3R1, CTRL, MXD4, OS9, WASH5P, MTATP6P25, MARK2, FBXW4P1, ESYT2, ARF3, RPL22, ARHGAP35, H3-3A, SMG1, TAF15, PMM1, TRA2B, IRGC, HNRNPD, HNRNPA3, TET3, CIC,
AC092570.1, NCKAP1L, RPL6, SERBP1, RAB9AP4, RP11-502F1.2, DEK, CDKN1B, NOP9, ZNRF2, AC083862.6, KLF13, SALL4P2, ACTR2, DOCK2, SRSF5, AFF1, MTPN, POLR2A, ACIN1, MRFAP1, ATP2A2, SRCAP, TECPR2, RP13-93L13.1,
MYH9, RPL26, OSBPL8, UHMK1, PRRC2A, SH3BP5L, AHNAK, MTRNR2L1, NIPA2, EPB41, HNRNPA2B1, HNRNPUL2-BSCL2, POM121, CNOT3, CHST11, MSN, FLNA, WNK1, ATXN2L, SLC36A1, TM9SF3, PRR12, DYNLL2, UBR4, TFDP1,
GSK3B, RBM33, NIN, ITPRID2, LDB1, HNRNPL, RP11-392O18.2, INPPL1, MARCKSL1P1, EEF2, PREX1, LSM14B, SRSF1, CICP14, ATXN7L3, CHPF2, ISY1-RAB43, SUN2, EIF4G2, SLC6A6, MAZ, GRK2, DCAF15, PTAR1, CCNI,
SAFB, IQGAP1, ELF4, MYB, LENG8, LASP1, CDK6, EIF4H, ARFGEF2, PHF2, AP000769.1, ANAPC2, BLTP2, TXNIP, HCFC1, NEURL4, KHDRBS1, ATP1A1, SENP3, RP11-274B21.1, CHMP4B, RP11-958N24.1, APLP2, PPP1R9B, HDGF,
ABHD2, FBXL5, DYNC1H1, SPINDOC, LTB4R2, WDR82, CHD3, ZNF740, YWHAG, UBQLN1, TGOLN2, SESTD1, PPP6R1, HUWE1, KIF5B, IRAK3, RAB7A, RPS24, UBE2E1, RPL23AP42, MTOR, PICALM, THRA, EHBP1L1, LMF1,
USP19, IGFL1, TNRC18, MT-ND6, CSNK1G2, GTPBP1, NSD1, TCF20, MAT2A, SCAF4, RP11-272L13.4, RAB35, RP11-1212A22.1, ERF, TRIP12, PNPLA2, PATL1, ACTN4, TLN1, RASAL3, ZNF217, C11orf42, MTA2, SF1, PKD1P1,
RP4-816N1.8, PRKAR1A, KHNYN, FURIN, RP11-488L18.4, HNRNPH3, RCC1L, FBXW11, POM121C, LSM14A, FBRS, RP11-797H7.1, P2RY4, BACH1, UBTF, NUMA1, PIEZO1, PTBP3, LMOD2, BRD2, SF3A1, NBEAL2, MAML1, MBNL1, NUCLEOLIN,
TMEM123, SPI1, DDX39B, ZBTB7B, SNRNP70, RUNX1, ZNF768, ASXL2, NOTCH1, MFHAS1, MAPK8IP3, TCF3P1, SMC4, MTA1, MTRNR2L8, PLXND1, HSP90B1, DNAJC5, MED13, KDM3A, CLSTN1, HNRNPU, TNK2, INPP5D, AC093162.5,
WDR55, N4BP1, FUBP3, ICE1, SNX19P1, TMEM164, CLASRP, PRPF8, LCP1, NUTM2D, ZNF646, PPTC7, EMB, NDOR1, PIK3CG, AKT1, GRK6, STT3B, KCNAB2, SERTAD2, TBC1D14, MGAT4B, ARRB2, REXO1, SYNGAP1,
DGKZ, EWSR1, AC000078.5, CAPRIN1, MBD6, ITGB2, FMNL1, CITED2, TESK1, FAM199X, WDR81, DLG4, FAM193B, LY75, CNOT1, SBNO2, TLR2, SLC7A1, H3C11, NDUFB4P6, ANP32B, MYSM1, MACROH2A1, H1-10, RAD21
